GO term: plasma membrane
Species: Candidozyma auris
Database: Gene Ontology annotations
Description: The membrane surrounding a cell that separates the cell from its external environment. It consists of a phospholipid bilayer and associated proteins.
Identifier: GO:0005886
Synonyms: cell membrane; cellular membrane; cytoplasmic membrane; plasmalemma
Parent terms: is a membrane; part of cell periphery
Child terms with annotated genes: cytoplasmic side of plasma membrane (3); extrinsic component of plasma membrane (1); medial membrane band (2); plasma membrane region (14); plasma membrane protein complex (9)
Aspect: cellular component
Evidence codes: IEA electronic annotation; IMP mutant phenotype

Genes annotated directly (2):
- CDR1 (ATP-binding cassette multidrug transporter): located in, IMP PMID:36836283
- MDR1 (Mdr1p): located in, IMP PMID:36836283

Genes annotated directly: located in, IEA (20):
B9J08_000474, B9J08_000473, B9J08_005148, B9J08_004797, B9J08_002838, B9J08_003515, B9J08_000002, B9J08_005564, B9J08_004066, B9J08_002974, B9J08_004448, B9J08_000258, B9J08_004452, PMR1, B9J08_000987, B9J08_002738, B9J08_005030, B9J08_000756, B9J08_005331, B9J08_002047

Further genes annotated to more specific terms (19):
B9J08_002223, B9J08_000417, B9J08_000170, CJI97_001576, CJI97_003141, B9J08_003471, GPA2, B9J08_005213, B9J08_001082, B9J08_003069, B9J08_002401, B9J08_005083, B9J08_000517, B9J08_002206, B9J08_002464, B9J08_000269, B9J08_004188, FKS1, B9J08_003002
